Imepitoin
Homo sapiens, Probes & Drugs

Targets (17):
- GABRA1 (gamma-aminobutyric acid type A receptor subunit alpha1): biochemical pActivity 5.36
- GABRA2 (gamma-aminobutyric acid type A receptor subunit alpha2): biochemical pActivity 5.36
- GABRA3 (gamma-aminobutyric acid type A receptor subunit alpha3): biochemical pActivity 5.36
- GABRA4 (gamma-aminobutyric acid type A receptor subunit alpha4): biochemical pActivity 5.36
- GABRA5 (gamma-aminobutyric acid type A receptor subunit alpha5): biochemical pActivity 5.36
- GABRA6 (gamma-aminobutyric acid type A receptor subunit alpha6): biochemical pActivity 5.36
- GABRB1 (gamma-aminobutyric acid type A receptor subunit beta1): biochemical pActivity 5.36
- GABRB2 (gamma-aminobutyric acid type A receptor subunit beta2): biochemical pActivity 5.36
- GABRB3 (gamma-aminobutyric acid type A receptor subunit beta3): biochemical pActivity 5.36
- GABRD (gamma-aminobutyric acid type A receptor subunit delta): biochemical pActivity 5.36
- GABRE (gamma-aminobutyric acid type A receptor subunit epsilon): biochemical pActivity 5.36
- GABRG1 (gamma-aminobutyric acid type A receptor subunit gamma1): biochemical pActivity 5.36
- GABRG2 (gamma-aminobutyric acid type A receptor subunit gamma2): biochemical pActivity 5.36
- GABRG3 (gamma-aminobutyric acid type A receptor subunit gamma3): biochemical pActivity 5.36
- GABRP (gamma-aminobutyric acid type A receptor subunit pi): biochemical pActivity 5.36
- GABRQ (gamma-aminobutyric acid type A receptor subunit theta): biochemical pActivity 5.36
- TSPO (translocator protein): agonist
